PBMC-L3-Conventional Dendritic Cell 1
Homo sapiens, Enrichr library Azimuth 2023

Set type: marker genes of a cell type
Resource: https://azimuth.hubmapconsortium.org/

Genes (9):
- BATF3 (basic leucine zipper ATF-like transcription factor 3)
- C1orf54 (chromosome 1 open reading frame 54)
- CADM1 (cell adhesion molecule 1)
- CLEC9A (C-type lectin domain containing 9A)
- CLNK (cytokine dependent hematopoietic cell linker)
- DNASE1L3 (deoxyribonuclease 1L3)
- FLT3 (fms related receptor tyrosine kinase 3)
- IDO1 (indoleamine 2,3-dioxygenase 1)
- TSPAN33 (tetraspanin 33)
